# creation

Organism: Homo sapiens
Source: Harmonizome dataset GeneRIF Biological Term Annotations
Set type: biological term
Association: gene-biological term associations from literature-supported statements describing functions of genes
Measurement: association by literature curation

Genes (21):
AICDA, CCL2, CEBPA, CSF1R, GUCA1A, IL1A, MC4R, MCOLN1, MIR522, MSH2, MYOD1, NARF, NFKB1, OGG1, PLIN4, S100B, SLC6A1, SOX2, SPARC, SPI1, VWF
